Organism: Mus musculus
Source: Gene Ontology annotations
Aspect: cellular component
Evidence codes: IDA direct assay; IEA electronic annotation; IMP mutant phenotype; ISO sequence orthology

Genes annotated directly (2):
- Gpsm2 (G-protein signalling modulator 2 (AGS3-like, C. elegans)): located in, IDA PMID:26766442; IEA; ISO
- Numa1 (nuclear mitotic apparatus protein 1): located in, IMP PMID:26766442

GO term: lateral cell cortex
The region directly beneath the plasma membrane of the lateral portion of the cell.
Identifier: GO:0097575
Parent terms: is a cell cortex region; part of lateral part of cell
